# alcoholic pancreatitis

Organism: Drosophila melanogaster
Source: Alliance of Genome Resources disease annotations
Evidence codes: IEA electronic annotation

Acute or chronic INFLAMMATION of the PANCREAS due to excessive ALCOHOL DRINKING. Alcoholic pancreatitis usually presents as an acute episode but it is a chronic progressive disease in alcoholics.

Associated genes (4):
- Ugt35C1 (UDP-glycosyltransferase family 35 member C1): implicated via orthology, IEA based on UGT1A7 (Hsa)
- Ugt302K1 (UDP-glycosyltransferase family 302 member K1): implicated via orthology, IEA based on UGT1A7 (Hsa)
- CAH1 (Carbonic anhydrase 1): implicated via orthology, IEA based on CA2 (Hsa)
- Ugt49B2 (UDP-glycosyltransferase family 49 member B2): implicated via orthology, IEA based on UGT1A7 (Hsa)

Identifier: DOID:4988
Parent terms: is a pancreatitis; is a Alcohol-Related Disorders
